Lymph_Node-classical monocyte
Homo sapiens, Harmonizome dataset Tabula Sapiens Gene-Cell Associations

classical monocyte from lymph node associated with CL_0000860 (Tabula Sapiens)

Set type: cell type
Association: gene-cell type associations by differential expression of gene across cell types
Measurement: gene expression by RNA-seq

Genes (100):
NLRP3, EREG, IL1R2, SLC16A6, IFI30, NAIP, TMEM170B, GCA, MNDA, PLBD1, CTSS, AIF1, FCN1, FGL2, TNFSF13B, SLC11A1, COTL1, STXBP2, FGR, IGSF6, RAB20, ASGR1, ITGAX, NUP214, TTN,
NCF2, PRPS2, S100A9, PTPRE, ENO3, CLEC4E, DMXL2, PLXNC1, TPM1, MPEG1, PLAUR, BCL2A1, LRRK2, CCRL2, C5AR1, CLEC7A, NREP, NEFH, LYZ, TREM1, CCR2, TBXAS1, SLC8A1, S100A12, ZG16B,
TYROBP, THBS1, FLT3, MYO1F, RGS18, MEGF9, IRAK3, EHHADH, PRAM1, VCAN, KHK, IL1B, FXYD2, AMY2B, ACSL1, CSTB, ZDHHC20, NLRP12, S100A8, ACP5, FBN2, ITGAM, TMEM38A, GHRL, CD300E,
S100A4, CYBB, FPR1, RAB11FIP3, KBTBD11, GATM, CLEC4D, LPCAT1, P2RX7, ERP27, FTL, APOC1, IL17RA, PBLD, THEMIS2, LILRB2, MLLT11, EMC10, IGF2BP3, CSTA, RNF144B, AKR1B1, LAPTM4B, CRYZ, FCER1G
